Organism: Homo sapiens
Source: Gene Ontology annotations
Aspect: biological process
Evidence codes: IDA direct assay

Genes annotated directly (2):
- KLRK1 (killer cell lectin like receptor K1): involved in, IDA PMID:22585739
- CCL2 (C-C motif chemokine ligand 2): involved in, IDA PMID:7545673

GO term: negative regulation of natural killer cell chemotaxis
Any process that stops, prevents or reduces the frequency, rate or extent of natural killer cell chemotaxis.
Identifier: GO:2000502
Parent terms: is a negative regulation of lymphocyte chemotaxis; is a regulation of natural killer cell chemotaxis
Regulates: negatively regulates natural killer cell chemotaxis
